# ribonucleoprotein complex binding

Organism: Saccharomyces cerevisiae S288C
Source: Gene Ontology annotations
Aspect: molecular function
Evidence codes: IBA biological aspect of ancestor; IDA direct assay; IEA electronic annotation; IGI genetic interaction; IPI physical interaction

Binding to a complex of RNA and protein.

Genes annotated directly (5):
- MLP1 (Mlp1p): enables, IGI with MLP2 PMID:15692572; IPI with MLP2 (has input MLP2) PMID:15692572
- MLP2 (Mlp2p): enables, IGI with MLP1 PMID:15692572; IPI with MLP1 (has input MLP1) PMID:15692572
- RPP1A (ribosomal protein P1 RPP1A): enables, IBA
- RPP1B (ribosomal protein P1 RPP1B): enables, IBA
- TSR1 (small subunit rRNA maturation protein TSR1): enables, IDA PMID:15167894

Genes annotated directly: enables, IEA (4):
- BUD20 (Bud20p)
- ERB1 (ribosome biogenesis protein ERB1)
- NOP7 (mRNA-binding ribosome synthesis protein NOP7)
- YTM1 (Ytm1p)

Further genes annotated to more specific terms (136):
AAT2, AIM23, ANB1, ASC1, CBP3, CBP6, CHP1, CIC1, CNS1, CPR6, DER1, DFM1, DHH1, DOM34, ECM1, EFT1, EFT2, FUN12, GCN1, GCN2, GCN20, GEP3, GUF1, HAB1, HBS1,
HEL2, HYP2, LOC1, LSO2, MAM33, MBA1, MBF1, MDM38, MER1, MRX15, MTG2, NAM7, NAT1, NEW1, NMD3, NOP15, NSA1, OLA1, OXA1, PFK1, PFK2, PUB1, REH1, REI1, RIA1,
RIX7, RKR1, RLI1, RQC2, RRF1, RRP17, RSA1, SEC61, SMB1, SNL1, SPT5, SRP101, SRP102, SRP68, SRP72, SSH1, STM1, SUF16, SUF17, SUF20, SUF23, SUI1, SUI2, SUP35, SUP51,
TEF1, TEF2, tH(GUG)Q, TIF11, TIF3, TIF6, tL(UAA)Q, TMA22, TSA1, TSR2, YEF3, YIH1, YLH47, YNCA0006C, YNCB0001W, YNCB0002W, YNCB0005C, YNCB0006W, YNCB0012W, YNCD0001W, YNCD0006W, YNCD0008W, YNCD0019C, YNCD0020W, YNCE0004C,
YNCE0005W, YNCE0013W, YNCE0021C, YNCF0005C, YNCF0008C, YNCG0003C, YNCG0011W, YNCG0020C, YNCG0025C, YNCG0027W, YNCG0039W, YNCG0043C, YNCG0046W, YNCH0001W, YNCH0004C, YNCH0009C, YNCH0010C, YNCJ0017C, YNCJ0023C, YNCK0004W, YNCK0012C, YNCL0002C, YNCL0049C, YNCM0007C, YNCM0009C,
YNCM0019W, YNCM0020W, YNCN0020C, YNCO0004C, YNCP0008C, YNCP0009W, YNCP0011C, YNCP0016W, YNCP0023W, YVH1, ZUO1

Identifier: GO:0043021
Synonyms: protein-RNA complex binding; ribonucleoprotein binding; RNP binding
Parent terms: is a protein-containing complex binding
Child terms with annotated genes: signal recognition particle binding (5); ribosome binding (123); snRNP binding (3); preribosome binding (7)
